Organism: Homo sapiens
Source: HumanCyc, ConsensusPathDB

Genes (38):
YARS2 NARS1 EARS2 HARS1 AARS2 IARS1 CARS2 LARS2 WARS2 KARS1 TARS3 SARS2 WARS1 AARS1 FARSB SARS1 CARS1 FARS2 HARS2 RARS1 FARSA PARS2 VARS2 DARS1 LARS1
EPRS1 QARS1 IARS2 TARS1 DARS2 MARS1 GARS1 YARS1 RARS2 NARS2 TARS2 VARS1 MARS2

Pathway: tRNA charging
